adipokinetic hormone binding
Rattus norvegicus, Gene Ontology annotations

Binding to an adipokinetic hormone. Adipokinetic hormones (AKHs) are peptide hormones that are involved in the mobilization of sugar and lipids from the insect fat body during energy-requiring activities such as flight and locomotion. They also contribute to hemolymph sugar homeostasis.

Identifier: GO:0097004
Synonyms: AKH binding
Parent terms: is a peptide hormone binding
Aspect: molecular function
Evidence codes: ISO sequence orthology; ISS sequence or structural similarity

Genes annotated directly (2):
- Cmklr1 (chemerin chemokine-like receptor 1): enables, ISS; ISO
- Cmklr2 (chemerin chemokine-like receptor 2): enables, ISS; ISO
